ZNF708 (zinc finger protein 708)
Homo sapiens, GTRD 20.06

Method: at least one ChIP-seq meta-cluster of the factor in the promoter, -1000 to +100 bp from the transcription start site

Bound genes (114):
AC004825.2 AC012313.7 AC015922.2 AC015922.3 AC080078.1 AC083801.2 AC116348.1 AK6 AL049794.2 AL136985.2 ASAP1 BTF3L4 BTN3A3 C6orf118 CAPS2 CARD10 CCDC17 CCNG2 CDC14A CDK5RAP1 CERS5 CPT1B CTNNB1 CYB5R2 DAZAP1
DCLRE1B DDX24 DDX55 DGKA DNAJC1 ENSG00000116957 ENSG00000230021 ENSG00000244627 ENSG00000250666 ENSG00000263963 ENSG00000274430 ENSG00000276784 ENSG00000278860 FAM151B FAM151B-DT FOSB GALK2 GLIPR1L2 GRAMD1A GULP1 HCCAT5 HSD17B4 IFI27L1 IFT70B INPP4B
IRF5 JPX KCNK1 LEKR1 LINC00662 LINC02987 LOC101929718 LOC124900325 MID2 MIR4512 MIR466 MIR4716 MTCO3P12 MTND5P11 NAT10 NDST4 NRDE2 PCNX1 PDE7A PLA2G6 PLCH1 PLEKHG4 PNRC1 PNRC1-DT PPP1R12A
PRPF40B PRR15L PSMC4 PTDSS1 PYM1 RAD17 RN7SL521P RNA5SP29 RNF103 RNF103-CHMP3 RPL31P43 RPL9P15 RPP40 SACK1E SIN3A SLC39A2 SLC9B1 SNAPC5 SND1 SNORA9B SNX25 SRP9 TAF9 TATDN2 TOP3B
TP53RK TRIM3 TXNDC12 UIMC1 USH2A WDR87BP Y_RNA ZNF26 ZNF346 ZNF398 ZNF425 ZNF446 ZNF569 ZNF570
